Organism: Homo sapiens
Source: Enrichr library Pfam InterPro Domains
Set type: genes whose proteins contain a domain or belong to a family
Resource: ftp://ftp.ebi.ac.uk/pub/databases/interpro/

Genes (23):
- NPAS1 (neuronal PAS domain protein 1)
- PASK (PAS domain containing serine/threonine kinase)
- HIF3A (hypoxia inducible factor 3 subunit alpha)
- ARNT (aryl hydrocarbon receptor nuclear translocator)
- CLOCK (clock circadian regulator)
- IPR013767
- KCNH6 (potassium voltage-gated channel subfamily H member 6)
- KCNH5 (potassium voltage-gated channel subfamily H member 5)
- SIM2 (SIM bHLH transcription factor 2)
- NPAS3 (neuronal PAS domain protein 3)
- NCOA1 (nuclear receptor coactivator 1)
- PDE8B (phosphodiesterase 8B)
- ARNT2 (aryl hydrocarbon receptor nuclear translocator 2)
- BMAL2 (basic helix-loop-helix ARNT like 2)
- NCOA2 (nuclear receptor coactivator 2)
- NCOA3 (nuclear receptor coactivator 3)
- PDE8A (phosphodiesterase 8A)
- AHR (aryl hydrocarbon receptor)
- NPAS2 (neuronal PAS domain protein 2)
- KCNH2 (potassium voltage-gated channel subfamily H member 2)
- BMAL1 (basic helix-loop-helix ARNT like 1)
- AHRR (aryl hydrocarbon receptor repressor)
- SIM1 (SIM bHLH transcription factor 1)

Gene set: PAS fold
